RNA polymerase II C-terminal domain binding
Canis lupus familiaris, Gene Ontology annotations

Binding to the C-terminal domain (CTD) of the largest subunit of RNA polymerase II. The CTD is comprised of repeats of a heptapeptide with the consensus sequence YSPTSPS. The number of repeats varies with the species and a minimum number of repeats is required for RNAP II function.

Identifier: GO:0099122
Synonyms: RNAP II C-terminal binding
Parent terms: is a RNA polymerase II complex binding
Child terms with annotated genes: RNA polymerase II C-terminal domain phosphoserine binding (5)
Aspect: molecular function
Evidence codes: IBA biological aspect of ancestor; IEA electronic annotation

Genes annotated directly (1):
- SCAF1 (SR-related CTD associated factor 1): enables, IBA; IEA

Genes annotated directly: enables, IEA (4):
- PCIF1 (phosphorylated CTD interacting factor 1)
- RPRD1A (regulation of nuclear pre-mRNA domain containing 1A)
- RPRD2 (regulation of nuclear pre-mRNA domain containing 2)
- RPRD1B (regulation of nuclear pre-mRNA domain containing 1B)

Further genes annotated to more specific terms (4):
SCAF4, SCAF8, LEO1, RTF1
